Organism: Homo sapiens
Source: Gene Ontology annotations
Aspect: biological process
Evidence codes: IMP mutant phenotype

Genes annotated directly (1):
- GRK2 (G protein-coupled receptor kinase 2): involved in, IMP PMID:15051637

GO term: negative regulation of the force of heart contraction by chemical signal
Any process which decreases the force of heart muscle contraction mediated by chemical signaling, hormonal, autocrine or paracrine.
Identifier: GO:0003108
Parent terms: is a regulation of the force of heart contraction by chemical signal; is a negative regulation of heart contraction
